microRNA set: protoporphyrinogen IX biosynthetic process (GO:0006782)
Species: Mus musculus
Database: miEAA, GO Annotations indirect mature

microRNAs (20):
mmu-miR-3098-3p, mmu-miR-1896, mmu-miR-3064-5p, mmu-miR-378a-3p, mmu-miR-1892, mmu-miR-149-5p, mmu-miR-5120, mmu-miR-30e-5p, mmu-miR-203-3p, mmu-miR-3083-5p, mmu-miR-335-3p, mmu-miR-122-5p, mmu-miR-186-5p, mmu-miR-3473b, mmu-miR-129-2-3p, mmu-miR-129-1-3p, mmu-miR-129-5p, mmu-miR-683, mmu-miR-3085-3p, mmu-miR-590-3p
